DrugBank Drug Targets
Organism: Homo sapiens
Source: Harmonizome
Sets of proteins targeted by drugs by manual literature curation

AL5300: CA2
(17beta)-17-(cyanomethyl)-2-methoxyestra-1(10),2,4-trien-3-yl sulfamate: CA2
DX-88: KLKB1
2-(cycloheptylmethyl)-1,1-dioxido-1-benzothiophen-6-yl sulfamate: CA2
ANX-510: TYMS
RU79073: SRC
Hydroxychloroquine: TLR7, TLR9
humanized SMART Anti-IL-12 Antibody: IL12B
Suprofen: PTGS1, PTGS2, UGT1A1, UGT2B7
Rilpivirine: ABCG2, NR1I2, SLCO1B1, SLCO1B3
BENZYL N-({(2S,3S)-3-[(PROPYLAMINO)CARBONYL]OXIRAN-2-YL}CARBONYL)-L-ISOLEUCYL-L-PROLINATE: CTSB
6-(Octahydro-1h-Indol-1-Ylmethyl)Decahydroquinazoline-2,4-Diamine: DHFR
CD564: RARG
2-(2-HYDROXY-CYCLOPENTYL)-PENT-4-ENAL: CELA2A
Procarbazine: CYP1B1, XDH
5-(2-hydroxyethyl)nonane-1,9-diol: ECE1
PD150606: CAPNS1
Aplidine: CYP2A6, CYP4A11
Hexafluronium: BCHE
Propericiazine: ADRA1B, ADRA2A, DRD1
Para-Isopropylaniline: CELA1
  A substituted aniline carrying an isopropyl group at position 4. It is a metabolite of isoproturon. (Chemical Entities of Biological Interest Ontology, CHEBI_43405)
Pyridoxine: CYP1A1, PDXK
  A hydroxymethylpyridine with hydroxymethyl groups at positions 4 and 5, a hydroxy group at position 3 and a methyl group at position 2. (Chemical Entities of Biological Interest Ontology, CHEBI_16709)
Diphenidol: CHRM1, CHRM2, CHRM3
Podofilox: TOP2A, TUBA4A, TUBB
Sorbinil: AKR1B1
  An azaspiro compound having a monofluoro-substituted chromane skeleton spiro-linked to an imidazolidinedione ring. (Chemical Entities of Biological Interest Ontology, CHEBI_102029)
CX157: MAOA
Dicloxacillin: SLC15A1, SLC15A2
  A penicillin that has formula C19H17Cl2N3O5S. (Chemical Entities of Biological Interest Ontology, CHEBI_4511)
2-chloro-5-nitro-N-phenylbenzamide: NCOA2, PPARG, RXRA
Pagoclone: GABRA2, GABRA3
Indirubin-3'-Monoxime: CDK1, CDK5, CDK5R1, GSK3B
